Organism: Caenorhabditis elegans
Source: WormBase anatomy annotations

Genes expressed here (1):
- lin-12 (lin-12/Notch intracellular domain): uncertain, WBPaper00002277

Structure: Z4.aaapp
post-embryonic cell of pedigree Z4.aaapp
Identifier: WBbt:0007704
Parent terms: is a post-embryonic cell
